Organism: Homo sapiens
Source: Harmonizome dataset TargetScan Predicted Conserved microRNA Targets
Set type: microRNA
Association: target gene-microRNA associations predicted using conserved miRNA seed sequences
Measurement: association by computational motif search

Genes (398):
KCTD13, SLC10A2, FAF2, HAUS1, OTC, MOXD1, MTA1, ZSWIM3, BMPR2, UBXN4, RSF1, NCKAP1L, CTXN3, SLC2A12, PTRHD1, PDZRN4, ATP5MC3, TCERG1L, MON2, AFAP1, GLRA3, PHLDA1, ELF1, PTPRN2, LRRC19,
DNTT, FASTKD2, CSRNP3, RCHY1, ZNHIT6, TLCD3A, TMEM165, SCEL, EFCAB14, ABHD2, ATF7IP2, CLDN22, SENP3, UBE2H, PHF2, ATP8B2, TCEAL9, ZC3H11A, FAT4, SNRPE, GATA3, CDC14B, DNAJC14, SLC9A1, RHOBTB2,
GNA11, FOXN2, CREBBP, C11orf24, GOLM2, ZNF384, ASIC2, PHC3, SLC23A2, SSH3, SEM1, RHEB, WDR47, TWIST1, SETD1B, DNAJA2, LIF, BNC2, SORCS1, CPEB3, MAEL, RREB1, CNTN3, ZNF281, INTS2,
EPAS1, ZRANB1, CACNA2D2, ETS1, CCDC92, IGSF3, GALNT6, EEIG2, TTC28, TESK2, ANO8, SOX9, UBP1, PRPF38A, SNAP23, PIM3, TUBB, ACSL3, NFYB, ATXN1, CASQ2, MAGEE1, SKAP2, GPR22, TAC1,
VPS37A, PRPF40A, LRRTM3, TAOK3, KCNJ8, MBTD1, C11orf58, PARD3B, ZFP36L1, CYFIP2, PPP6R1, ANO3, CCL20, VCPIP1, BLNK, MYLIP, NFAT5, ZNF706, CCNG2, KITLG, DNAJC6, CXCL14, DARS1, NPEPPS, UHRF2,
PPP2R5C, JUNB, ATF1, TRPA1, CPEB2, ARHGEF33, SYT7, RBM39, MYT1L, BCLAF3, HBEGF, SGTB, LRRC57, FRZB, RBFOX2, KIF26A, CPEB4, U2AF2, KL, SERPINH1, ST13, ATP7A, DTWD1, TMPRSS11E, ZHX3,
RAP1A, GNG2, SLC7A11, PCBP1, MSL1, DGKE, CBLL1, GPR180, OTUD1, FAM120A, DCC, KCNA1, HMGB3, FOXJ3, SLC25A25, CLIP1, FOXN3, EFHD1, B3GNT9, NOVA1, HIPK2, TBL1X, EBF3, LOX, MTRR,
CNGA3, TOX, GRB10, SGIP1, DDX3X, MB21D2, SELENOI, FRMD4B, HES1, TMEM248, KMT2C, BICD2, UNKL, LRP2, HYCC2, TRAPPC8, ROBO2, PCNX1, PAPPA, NRDE2, CELF2, RAB39B, PAFAH1B1, SLC20A2, PLEKHM1,
SLTM, SPATA18, NWD2, RB1CC1, PAIP2, EPN2, GRPEL2, BORCS7, SV2B, PPM1A, RPL27A, MEX3B, MINAR1, VSIG1, EIF1AX, SRSF12, C18orf63, SEC16B, CPEB1, POU4F1, RANBP3, SUZ12, RHBDL3, AHI1, ARHGAP26,
EFNA2, OTP, SEMA7A, SORBS1, CYP26B1, NAMPT, AASDHPPT, OAZ2, HSPE1-MOB4, ATXN7L3B, ANKRD17, MOB4, KCNMA1, ARHGAP23, RNF166, MEOX2, SLITRK4, FRMD6, CHL1, ZDHHC20, KCNH8, PAN3, NANOS1, MTHFD2, IPO7,
TRPC6, MME, GSPT1, PTPRS, NSD2, MIDEAS, RAPGEF2, IL13RA1, DLG3, JAG2, PDS5A, OSGIN2, FGF7, SOX7, EPHB1, TRABD2B, ULK2, CLIC2, ZBTB34, NEFM, CLCN3, SEC14L1, HNRNPC, CNTNAP1, FBXO45,
TMEM65, MATR3, UCHL5, KCMF1, VMA21, GCNT2, ICOS, DPP9, GARRE1, ZNF770, FAM111A, MEGF9, NRSN1, KCNJ2, EPHB4, CCNB1, EPHB3, FAM8A1, PARP8, LHX1, CASZ1, ARL8A, TPPP3, ELMOD1, EIF4E,
TMTC3, TRIM33, MYO1B, GTF3C2, HNRNPU, KBTBD8, PPP1R3C, OLA1, ZDHHC15, FAM133B, TNRC6B, SECISBP2L, MEIS1, MAP3K3, UBN2, MTR, PREPL, SPIRE1, MEX3C, PGCKA1, CADM3, HDAC4, TLK1, IL1A, SNX27,
SPRED1, FOXP2, ZIC1, SART3, DNAL1, ZNF805, RNF111, MBNL2, AUTS2, FUT9, SLC39A14, RTKN2, EBF1, SMIM21, MACROD2, VSIG10, SMAD2, CBX5, ATXN7L3, TNPO1, CD80, SH3BGRL2, POU2F2, ACVR1C, PPP3CA,
CUX1, SRCIN1, CNBP, KCNC1, AGAP1, ZFAND5, UBE2W, SLF2, ZNF831, ONECUT2, FRMPD4, AHR, FAM133A, FMR1, KPNA1, DACH1, NR3C1, PCGF3, COL19A1, KCNN3, RAD23B, GABRB3, ATXN3, ADCYAP1, DIP2B,
PGAP1, CREBZF, SOWAHC, IKZF1, CTSS, PRKCE, MID1, PHIP, RLIM, TMEM135, ADARB2, RMND5A, LPP, MYO5A, DCLK1, IFFO2, ANK3, MTF1, RBM33, NUFIP2, THRB, SH3TC2, TRIM58

Gene set: hsa-miR-4517
Link: http://www.targetscan.org/cgi-bin/targetscan/vert_70/targetscan.cgi?mirg=hsa-miR-4517
